Fatigability
Homo sapiens, DisGeNET, all sources

UMLS: C0231230
Class: Sign or Symptom

Score below 0.1, mostly text-mined (29):
- ACHE (acetylcholinesterase (Yt blood group))
- MSTN (myostatin)
- IL6 (interleukin 6)
- RPE (ribulose-5-phosphate-3-epimerase)
- RYR1 (ryanodine receptor 1)
- SOD1 (superoxide dismutase 1)
- ACTN3 (actinin alpha 3)
- AQP4 (aquaporin 4)
- ATP2A1 (ATPase sarcoplasmic/endoplasmic reticulum Ca2+ transporting 1)
- BCHE (butyrylcholinesterase)
- CBS (cystathionine beta-synthase)
- ADGRE5 (adhesion G protein-coupled receptor E5)
- CECR (cat eye syndrome chromosome region)
- ERCC8 (ERCC excision repair 8, CSA ubiquitin ligase complex subunit)
- COL13A1 (collagen type XIII alpha 1 chain)
- CSH1 (chorionic somatomammotropin hormone 1)
- CSH2 (chorionic somatomammotropin hormone 2)
- CX3CR1 (C-X3-C motif chemokine receptor 1)
- CYP2D6 (cytochrome P450 family 2 subfamily D member 6 (gene/pseudogene))
- HSPA9 (heat shock protein family A (Hsp70) member 9)
- IGF2 (insulin like growth factor 2)
- IL1A (interleukin 1 alpha)
- MTR (5-methyltetrahydrofolate-homocysteine methyltransferase)
- SLC2A4 (solute carrier family 2 member 4)
- VEGFA (vascular endothelial growth factor A)
- MED23 (mediator complex subunit 23)
- ABCC9 (ATP binding cassette subfamily C member 9)
- ADGRE2 (adhesion G protein-coupled receptor E2)
- POLE3 (DNA polymerase epsilon 3, accessory subunit)
